# Nsun3

Organism: Mus musculus
Source: miEAA, miRTarBase mature

microRNAs (16):
- mmu-miR-1187
- mmu-miR-466a-5p
- mmu-miR-466b-5p
- mmu-miR-466c-5p
- mmu-miR-466d-5p
- mmu-miR-466e-5p
- mmu-miR-466h-5p
- mmu-miR-466i-5p
- mmu-miR-466j
- mmu-miR-466k
- mmu-miR-466l-5p
- mmu-miR-466m-5p
- mmu-miR-466n-5p
- mmu-miR-466o-5p
- mmu-miR-466p-5p
- mmu-miR-669m-5p
